# cellular response to gastrin

Organism: Rattus norvegicus
Source: Gene Ontology annotations
Aspect: biological process
Evidence codes: IEP expression pattern

Any process that results in a change in state or activity of a cell (in terms of movement, secretion, enzyme production, gene expression, etc.) as a result of a gastrin stimulus.

Genes annotated directly (1):
- Reg1a (regenerating family member 1 alpha): involved in, IEP PMID:10348814

Identifier: GO:1990878
Parent terms: is a cellular response to peptide hormone stimulus; is a response to gastrin
